Organism: Homo sapiens
Source: DisGeNET, all sources
Class: Disease or Syndrome

Score 0.3 or more (9):
- CPA1 (carboxypeptidase A1)
- CFTR (CF transmembrane conductance regulator)
- PRSS1 (serine protease 1)
- SPINK1 (serine peptidase inhibitor Kazal type 1)
- CTRC (chymotrypsin C)
- PRSS2 (serine protease 2)
- CEL (carboxyl ester lipase)
- CELP (carboxyl ester lipase pseudogene)
- PTHLH (parathyroid hormone like hormone)

Score 0.1 to 0.3 (14):
IFNG, NGF, REG1A, BAD, COL1A1, REG3A, CYGB, CASR, SLC37A4, KRAS, LPL, TNF, PNPLA2, CDC73

Score below 0.1, mostly text-mined (356):
TGFB1, TP53, SCT, IL1B, IL6, ADH1C, CDKN2A, HRAS, PRSS3, CCL2, APOC2, SMAD4, VEGFA, CELA3B, UGT1A7, MORC4, CRISPLD2, H3P10, CCK, EGFR, GCG, GP2, GSTP1, GSTT1, IL10,
PDX1, KRT8, SERPINA1, TIMP1, XBP1, CLDN2, AKR1A1, MIR10B, MIR21, ABO, ADH1B, ATF4, CAT, COL11A1, CTRB1, ACE, EGF, ENPEP, FN1, GSTM1, ICAM1, IGF1, CXCL8, IL13, IL17A,
CXCL10, LGALS1, LGALS3, LGALS3BP, MMP1, MMP7, MTHFR, MUC5AC, NTRK1, PTGS2, RELA, SPP1, SYT1, TAC1, TFF1, TGFA, VDR, PDHX, GDF15, YAP1, ATF6, NOX1, HPGDS, GDE1, GORASP1,
WNK1, IL33, MIR148A, MIR155, A2M, ACTB, ADAM10, ADCYAP1, ADH5, ADM, JAG1, AHR, ALDH2, ANG, APOE, FAS, FASLG, AVP, CCND1, BCL2, CFB, BGLAP, CEACAM1, BMP2, BRCA2,
CAV1, CCKBR, CD44, CDC20, CDKN1A, CDX2, CEACAM5, CHGA, CHI3L1, CLU, CCR6, CNC2, COMP, COMT, CPA2, CPB1, CSF3, CCN2, CTNNB1, CTRL, CUX1, CX3CR1, CYP1A1, CYP2E1, CYP24A1,
DCN, DDIT3, DEFA1, DPYSL3, ATN1, DUSP1, EDN1, ERBB2, EREG, F3, FGF1, FGF2, FGF5, FLNB, FMOD, FUT2, GABPA, GAPDH, GCH1, GGT1, GIP, GLI1, GLP1R, GPC1, CXCR3,
GSTM2, HCLS1, HDAC1, HDAC2, HFE, HIC1, HIF1A, HLA-A, HLA-B, HLA-DRB1, NR4A1, HP, HPT, HSPA4, HSPA5, TNC, IFI27, IL1A, IL1RAP, IL2RA, IL2RB, IL4, IL15, IL18, ISG20,
JAK1, LAMP2, LEP, SMAD2, SMAD3, SMAD5, MIF, MMP10, MMP13, MSX2, MT-TL1, MUC1, MUC2, MUC4, MUC7, MYC, NFATC1, NFE2L2, NFYA, NGFR, NOTCH3, NPTX2, NTSR1, PAEP, ATP8B1,
PLG, FXYD3, PNLIPRP2, PON1, PPP5C, PPT1, PRKAR1A, PSMD9, PTCH1, PTH, RBP4, CCL1, CCL8, CCL20, CX3CL1, SDC1, SDC2, SFRP1, SLC8A1, SMN1, SMN2, SNCA, SOAT1, SOD2, SPARC,
SYCP1, TACR2, TACR1, TACR3, HNF1B, TCF3, TFF2, TFF3, TGFB1I1, TK1, TNFRSF1B, HSP90B1, TTR, TXN, TRPV1, WAS, ZBTB16, LEPQTL1, ST8SIA4, TFPI2, PSCA, MIA, SPARCL1, SPOP, TPST2,
KHSRP, USO1, BECN1, TNFSF10, TNFRSF10D, TNFRSF10C, TNFRSF10B, TNFRSF10A, IL36R, PROM1, APLN, HAP1, ARTN, AIP, GPRC5A, IL33R, ADIPOQ, ATG5, CXCL14, RB1CC1, CELA3A, MSLN, CRISP3, NXF1, ZNRD2,
AGR2, DCTN6, IL24, FSTL1, PSIP1, MAP4K1, ANXA10, SIRT1, HEY2, NNT, SEC14L2, STX12, TFIP11, ANAPC13, FGF21, GREM1, SIGLEC7, IL36A, CD274, RMC1, DUOX2, IL22, FOXP3, TMED7, UGT1A8,
UGT1A6, UGT1A1, USE1, SLC12A9, TIGAR, CTDSP1, SCPEP1, BACH2, SLC5A7, PRDM14, HHIP, SLC26A6, UBE2Z, WNK2, EHMT1, PNPLA3, REG4, SPINK7, RIPPLY1, NLRP3, REG3G, SLCO6A1, MARVELD2, PRSS3P2, RASSF6,
BHLHA15, ASXL1, UBR1, GPIHBP1, TICAM2, GSTK1, SERPINA13P, MIR130A, MIR146A, MIR192, MIR198, MIR200B, MIR210, MIR217, MIR221, MIR23B, MIR320A, CTRB2, MIAT, MIR135B, HNP1, MIR483, DEFA1B, POTEF, CEMP1,
ZGLP1, CD24, TMED7-TICAM2, OCLN, PSC, H3P23

Disease: Pancreatitis, Chronic
UMLS: C0149521
